GO term: acetylcholine transport
Species: Bos taurus
Database: Gene Ontology annotations
Description: The directed movement of acetylcholine into, out of or within a cell, or between cells, by means of some agent such as a transporter or pore. Acetylcholine is an acetic acid ester of the organic base choline and functions as a neurotransmitter, released at the synapses of parasympathetic nerves and at neuromuscular junctions.
Identifier: GO:0015870
Parent terms: is a nitrogen compound transport; is a acetate ester transport
Child terms with annotated genes: acetylcholine uptake (1); acetylcholine secretion (1)
Aspect: biological process
Evidence codes: IEA electronic annotation; ISS sequence or structural similarity

Genes annotated directly (2):
- SLC22A1 (solute carrier family 22 member 1): involved in, ISS; IEA
- SLC22A2 (solute carrier family 22 member 2): involved in, IEA

Further genes annotated to more specific terms (2):
- SLC18A3 (solute carrier family 18 member A3)
- SLC44A4 (solute carrier family 44 member 4)
